# Microscopic Polyangiitis

Organism: Homo sapiens
Source: Rat Genome Database disease ontology annotations
Evidence codes: IAGP association of genotype and phenotype; IEP expression pattern

A primary systemic vasculitis of small- and some medium-sized vessels. It is characterized by a tropism for kidneys and lungs, positive association with anti-neutrophil cytoplasmic antibodies (ANCA), and a paucity of immunoglobulin deposits in vessel walls.

Genes annotated directly (3):
- KIR3DS1 (killer cell immunoglobulin like receptor, three Ig domains and short cytoplasmic tail 1): susceptibility, IAGP PMID:16508981
- CX3CR1 (C-X3-C motif chemokine receptor 1): IEP PMID:19327232
- CX3CL1 (C-X3-C motif chemokine ligand 1): severity, IEP PMID:19327232

Identifier: DOID:9005070
Synonyms: Microscopic Polyangiitides
Parent terms: is a Anti-Neutrophil Cytoplasmic Antibody-Associated Vasculitis
